antiporter activity
Candida parapsilosis CDC317, Gene Ontology annotations

Enables the active transport of a solute across a membrane by a mechanism whereby two or more species are transported in opposite directions in a tightly coupled process not directly linked to a form of energy other than chemiosmotic energy. The reaction is: solute A(out) + solute B(in) = solute A(in) + solute B(out).

Identifier: GO:0015297
Synonyms: countertransporter activity; exchange transporter activity; solute:solute antiporter activity
Parent terms: is a secondary active transmembrane transporter activity
Child terms with annotated genes: solute:inorganic anion antiporter activity (1)
Aspect: molecular function
Evidence codes: IEA electronic annotation

Genes annotated directly: enables, IEA (6):
- CNH1 (Cnh1p)
- CPAR2_110160 (uncharacterized protein)
- CPAR2_200150 (uncharacterized protein)
- CPAR2_213250 (uncharacterized protein)
- CPAR2_703330 (uncharacterized protein)
- NHX1 (bifunctional K:H/Na:H antiporter)

Further genes annotated to more specific terms (1):
- CPAR2_500760 (uncharacterized protein)
